Primary amyloidosis
Homo sapiens, DisGeNET, all sources

UMLS: C0268381
Class: Disease or Syndrome

Score 0.1 to 0.3 (7):
CCND1, SMARCD3, TTR, DNAH11, CBX7, LINC00457, LINC02343

Score below 0.1, mostly text-mined (52):
CD38, SCT, NPPB, SPP1, GDF15, ALB, FAS, BCR, PRDM1, CAT, MS4A1, CDA, CDH1, CRP, CSF3, CYP1B1, DDT, ETFA, FGA, GSN, IGKV@, LGALS3, LGALS4, MDK, MMP1,
MMP2, MUC1, MYD88, NCAM1, PFDN5, RPS27A, SAA1, SDC1, SLC1A4, SMN1, SMN2, ST2, TNF, BABAM2, GLIPR1, WDHD1, PRAME, PLXNB2, IGKV3D-15, IGKV1D-8, IGKV3-20, IGKV2-29, IGKV1-8, MAGEC2, KRT20,
BMS1P20, MIR34A
